Organism: Mus musculus
Source: MSigDB 2026.2.Mm, Mammalian Phenotype Ontology

Members (7):
Cpa1, Gdf11, Hnf1b, Ift88, Invs, Prss3b, Sec23b

Gene set: MP_DECREASED_PANCREATIC_ACINAR_CELL_NUMBER
reduced number of the secretory cells of the exocrine pancreas that produce fluid containing digestive enzymes
Exact source: MP:0009149
